# NPPB CTD 00002434

Organism: Homo sapiens
Source: Enrichr library DSigDB
Set type: genes related to a drug: targets, kinase assay hits, perturbation signatures and literature links
Resource: http://tanlab.ucdenver.edu/DSigDB/DSigDBv1.0/

Genes (18):
- SENP7 (SUMO specific peptidase 7)
- SENP6 (SUMO specific peptidase 6)
- CHRM1 (cholinergic receptor muscarinic 1)
- PLA2G7 (phospholipase A2 group VII)
- CCND1 (cyclin D1)
- PAFAH1B2 (platelet activating factor acetylhydrolase 1b catalytic subunit 2)
- SLC16A1 (solute carrier family 16 member 1)
- CHRM5 (cholinergic receptor muscarinic 5)
- KCNQ1 (potassium voltage-gated channel subfamily Q member 1)
- CLCN3 (Cl-/H+ antiporter 3)
- CFTR (CF transmembrane conductance regulator)
- CYP2C9 (cytochrome P450 family 2 subfamily C member 9)
- SENP8 (SUMO peptidase family member, NEDD8 specific)
- GPR35 (G protein-coupled receptor 35)
- CYP1A2 (cytochrome P450 family 1 subfamily A member 2)
- CASP3 (caspase 3)
- MAPT (microtubule associated protein tau)
- HSPA5 (heat shock protein family A (Hsp70) member 5)
